# EEA1 (early endosome antigen 1)

Organism: Homo sapiens
Source: ChEA3 tissue library, adipose
Content: genes co-expressed with the factor in samples of this tissue

Co-expressed genes (300):
XRN1 GOLGA4 SCAF11 ZNF292 MAP3K2 DDR2 TMEM106B AKAP11 CCDC186 TASOR RB1CC1 GCC2 RAB3GAP2 ATRX PIKFYVE MKLN1 CDC73 CEP162 DPP8 RIF1 RSF1 ZNF507 MON2 TTC3 ELK4
PTPN11 CLASP2 SMC5 DGKH OSBPL8 LRP6 DNAJB14 VPS13A ZDHHC21 ARHGAP5 STAG1 CREBRF ZNF621 KLHL24 KTN1 STRN CCSER2 ANKRD12 ZNF451 STAM2 SLK FNIP1 CEP290 GPR155 DIAPH2
MYSM1 BRWD3 LCA5 BBX MAN1A2 BRWD1 VPS13C MIS18BP1 BMPR2 COBLL1 ALG10B ATF7IP ANGEL2 ZNF148 TRIP11 SLC35A3 CHD9 PDS5B RAB30 TRPM7 ZBTB44 PALS1 DGKI DLG1 PIK3C2A
CEP126 BLTP1 FHIP2A TEAD1 RBMS3 SENP6 TCF4 SAMD8 ZFC3H1 G2E3 ANKIB1 POLK SETD7 SOCS4 ATG2B FSD1L USP9X CLOCK DDX6 ZBTB41 ARL5A KLHL28 ATL3 SNTB2 PLEKHA5
BDP1 SLC30A4 MINDY2 SH3D19 USP45 ZDBF2 NPAT NEK1 ZNF441 ITSN2 KANSL1L VCPIP1 TRDMT1 MAP4K3 ZNF354C SMAD4 PKN2 ARHGAP29 TOGARAM1 PDS5A EPS15 LATS1 USP34 KRIT1 FNDC3B
SLFN5 CAMSAP2 CD2AP SLC26A2 KDM7A TBL1XR1 LYST RAB22A N4BP2L2 CEP135 NR2C2 XIAP BCLAF1 FGD4 DDHD1 RELCH JMY NSD3 MYO6 MBNL2 SKIL MAML2 BRAF ZFYVE16 PHC3
ZMYM6 TRIM33 PGGT1B TMEM67 NF1 ARHGAP21 SETX LPGAT1 MOB1B UBR5 TTC3P1 ARID4A DICER1 ZNF107 LTN1 APPL1 NCKAP1 PHF20L1 PCGF5 GCSAML LIN54 ESYT2 GOLGB1 SMAD5 WWC2
BOD1L1 AKAP9 RNF180 ZNF280D DZIP3 PHF3 TPR EEIG2 KIF5B BNIP2 GCFC2 PUS7L CEP120 N4BP2 MSH3 RABGAP1L PCMTD1 ZNF736 IPMK BTBD8 PPM1A EXOC5 QSER1 GASK1B PBRM1
FBXW7 CAPS2 PP2D1 ARPP19 AC013461.1 PIBF1 SEPTIN11 ZNF624 GXYLT1 PTAR1 AHCTF1 CFAP69 ANKRD26 ZNF708 PDE4DIP ZNF326 CYP7B1 ZC3H11A KIDINS220 WASHC4 DHX36 ZNF654 ALPK1 ZBTB10 ZKSCAN8
PJA2 FMNL2 UBR2 SGK3 PIAS1 ARHGEF12 PCM1 SREK1IP1 IQGAP1 PLCL1 TRIP12 YTHDC2 DENND1B FRS2 UBR3 ITGA1 ZNF655 SPAG9 HCFC2 YAP1 BMP2K DNM3 NFAT5 SLFN12 PPIP5K2
ASXL2 ZNF680 FMO5 CRYBG3 RBAK SEC24B SREK1 ATF2 ZNF486 RUFY2 ARFGEF1 HECTD2 MAN1A1 NBPF19 DIS3 FANCM SBNO1 CELF2 ZNF780B PURA ICE1 ELF2 PFN1P2 TMEM65 PREX2
CSPP1 DYNC2H1 CCDC91 ITCH AHI1 ABCA5 PLXDC2 INO80D ZNF780A ZNF626 ZBTB34 MTMR7 ZNF721 GGNBP1 PLCB1 HELZ SYNJ1 ZNF841 LPP TMTC1 FRYL SENP7 CTD-2245F17.3 CCDC14 FBXL4
